Organism: Homo sapiens
Source: Gene Ontology annotations
Aspect: biological process
Evidence codes: IBA biological aspect of ancestor; IDA direct assay; IEA electronic annotation; IMP mutant phenotype; IPI physical interaction; TAS traceable author statement

Genes annotated directly (45):
- SPDL1 (spindle apparatus coiled-coil protein 1): involved in, IMP PMID:19468067; IBA
- CUL3 (cullin 3): involved in, IMP PMID:17543862; IMP PMID:19995937
- CHMP3 (charged multivesicular body protein 3): involved in, IMP PMID:20616062
- CHMP2A (charged multivesicular body protein 2A): involved in, IMP PMID:20616062; IEA
- PIBF1 (progesterone immunomodulatory binding factor 1): involved in, IMP PMID:21224392
- CENPE (centromere protein E): involved in, IMP PMID:15843429; TAS PMID:9363944
- CHMP4A (charged multivesicular body protein 4A): involved in, IMP PMID:20616062; IEA
- CHMP4B (charged multivesicular body protein 4B): involved in, IMP PMID:20616062; IEA
- CHMP7 (charged multivesicular body protein 7): involved in, IMP PMID:20616062; IEA
- CHMP4C (charged multivesicular body protein 4C): involved in, IMP PMID:20616062; IEA
- CHMP2B (charged multivesicular body protein 2B): involved in, IMP PMID:20616062; IEA
- KIF2C (kinesin family member 2C): involved in, IMP PMID:15843429
- CCNB1 (cyclin B1): involved in, IMP PMID:18195732; IBA
- RRS1 (regulator of ribosome synthesis 1): involved in, IMP PMID:19465021
- SEH1L (SEH1 like nucleoporin): involved in, IMP PMID:17363900
- CDCA8 (cell division cycle associated 8): involved in, IMP PMID:15260989; IBA
- CCDC66 (coiled-coil domain containing 66): involved in, IMP PMID:35849559
- KIF18A (kinesin family member 18A): involved in, IDA PMID:17346968
- CHMP1B (charged multivesicular body protein 1B): involved in, IMP PMID:20616062; IEA
- SKA3 (spindle and kinetochore associated complex subunit 3): involved in, IPI with SKA1 PMID:28495837
- DCTN2 (dynactin subunit 2): involved in, IMP PMID:8647893
- ANKRD53 (ankyrin repeat domain 53): involved in, IMP PMID:26820536; IBA
- CHMP1A (charged multivesicular body protein 1A): involved in, IMP PMID:20616062; IEA
- EML3 (EMAP like 3): involved in, IMP PMID:18445686; IMP PMID:30723163; IEA
- BOD1 (biorientation of chromosomes in cell division 1): involved in, IMP PMID:17938248
- SKA2 (spindle and kinetochore associated complex subunit 2): involved in, IPI with SKA1 PMID:28495837
- KIF14 (kinesin family member 14): involved in, IMP PMID:15843429
- CHMP5 (charged multivesicular body protein 5): involved in, IMP PMID:20616062; IEA
- BECN1 (beclin 1): involved in, IMP PMID:23478334
- VPS4A (vacuolar protein sorting 4 homolog A): involved in, IMP PMID:20616062; IEA
- SKA1 (spindle and kinetochore associated complex subunit 1): involved in, IMP PMID:28495837
- ZW10 (zw10 kinetochore protein): involved in, IMP PMID:19468067
- VPS4B (vacuolar protein sorting 4 homolog B): involved in, IMP PMID:20616062; IEA
- CHMP4BP1 (charged multivesicular body protein 4B pseudogene 1): involved in, IEA
- KIFC1 (kinesin family member C1): involved in, IMP PMID:15843429
- PSRC1 (proline and serine rich coiled-coil 1): involved in, IDA PMID:18411309; IBA
- CHMP6 (charged multivesicular body protein 6): involved in, IMP PMID:20616062; IEA
- KPNB1 (karyopherin subunit beta 1): involved in, IMP PMID:23783028
- PINX1 (PIN2 (TERF1) interacting telomerase inhibitor 1): involved in, IMP PMID:19393617
- NUDC (nuclear distribution C, dynein complex regulator): involved in, IMP PMID:25789526
- CDC23 (cell division cycle 23): involved in, IDA PMID:14657031
- NUP62 (nucleoporin 62): involved in, IMP PMID:24107630
- RAB11A (RAB11A, member RAS oncogene family): involved in, IMP PMID:24561039
- EML4 (EMAP like 4): involved in, IMP PMID:25789526; IEA
- KIF22 (kinesin family member 22): involved in, IMP PMID:15843429

Genes annotated directly: involved in, IBA (6):
- CENPA (centromere protein A)
- H3-3A (H3.3 histone A)
- H3-5 (H3.5 histone)
- H3-7 (H3.7 histone (putative))
- H3Y1 (H3.Y histone 1)
- H3Y2 (H3.Y histone 2)

Shown not to apply (3):
- CEP55 (centrosomal protein 55): involved in, IMP PMID:20616062
- CHMP3 : involved in, IMP PMID:20616062
- PDCD6IP (programmed cell death 6 interacting protein): involved in, IMP PMID:20616062

Complexes and other annotated entities (1):
- ESCRT-III complex: involved in, IMP PMID:20616062

Further genes annotated to more specific terms (11):
AURKB, CDT1, CENPC, CHAMP1, MAD1L1, MAPRE1, MIS12, NDC80, NUF2, RMDN1, TTK

GO term: mitotic metaphase chromosome alignment
A chromosome localization process whereby chromosomes are positioned in a specific order and orientation at the metaphase plate (spindle equator), during mitotic chromosome segregation. This alignment ensures that each daughter cell will receive the correct number of chromosomes during cell division.
Identifier: GO:0007080
Parent terms: is a metaphase chromosome alignment; is a mitotic cell cycle process; part of mitotic sister chromatid segregation
Child terms with annotated genes: attachment of mitotic spindle microtubules to kinetochore (17); microtubule plus-end directed mitotic chromosome migration (1); repair of mitotic kinetochore microtubule attachment defect (2)
